DENOPAMINE
Homo sapiens, Probes & Drugs

Targets (13):
- DRD2 (dopamine receptor D2): modulator
- HIF1A (hypoxia inducible factor 1 subunit alpha): biochemical pActivity 5.6
- CHRM1 (cholinergic receptor muscarinic 1): biochemical pActivity 5.1; cellular pActivity 6.06
- NFKB1 (nuclear factor kappa B subunit 1): biochemical pActivity 6.75
- CYP3A4 (cytochrome P450 family 3 subfamily A member 4): biochemical pActivity 4.6
- ADRB2 (adrenoceptor beta 2): biochemical pActivity 5.02
- TSHR (thyroid stimulating hormone receptor): biochemical pActivity 4.5
- SLC6A4 (solute carrier family 6 member 4): biochemical pActivity 4.74
- SLC6A3 (solute carrier family 6 member 3): biochemical pActivity 4.8
- CHRM2 (cholinergic receptor muscarinic 2): biochemical pActivity 4.79
- SLC22A1 (solute carrier family 22 member 1): cellular pActivity 4.33
- ADRB1 (adrenoceptor beta 1): partial agonist; biochemical pActivity 6.1
- OPRM1 (opioid receptor mu 1): biochemical pActivity 4.73
